Organism: Saccharomyces cerevisiae S288C
Source: Gene Ontology annotations
Aspect: molecular function
Evidence codes: IBA biological aspect of ancestor; IEA electronic annotation; IMP mutant phenotype; RCA reviewed computational analysis

Genes annotated directly (2):
- SPE3: enables, IMP PMID:9073064; IEA; IBA; RCA (part of spermidine biosynthetic process; occurs in cytosol; has input 1,4-butanediammonium; has input S-adenosylmethioninaminium; has output hydron); 2 more
- SPE4: enables, IBA

GO term: spermidine synthase activity
Catalysis of the reaction: S-adenosylmethioninamine + putrescine = 5'-methylthioadenosine + spermidine.
Identifier: GO:0004766
Parent terms: is a transferase activity, transferring alkyl or aryl (other than methyl) groups
